# P00010 B cell activation

Organism: Mus musculus
Source: miEAA, miRWalk Pathways mature

microRNAs (31):
mmu-let-7b-5p, mmu-miR-106b-5p, mmu-miR-122-5p, mmu-miR-124-3p, mmu-miR-133a-3p, mmu-miR-136-5p, mmu-mir-137, mmu-miR-140-5p, mmu-miR-141-3p, mmu-miR-149-5p, mmu-miR-155-5p, mmu-miR-15a-5p, mmu-miR-16-5p, mmu-miR-17-5p, mmu-miR-181a-5p, mmu-miR-1a-3p, mmu-miR-200b-3p, mmu-miR-200c-3p, mmu-miR-20a-5p, mmu-miR-223-3p, mmu-miR-26a-5p, mmu-miR-297a-5p, mmu-miR-301b-3p, mmu-miR-30e-5p, mmu-miR-324-3p,
mmu-miR-340-5p, mmu-miR-425-5p, mmu-miR-541-5p, mmu-miR-758-3p, mmu-miR-7b-5p, mmu-miR-9-5p
